Organism: Mus musculus
Source: RegNetwork

Targets (289):
9330159F19Rik Stat6 Ca10 Slc6a5 Ccndbp1 Fam161a Ppig Ndc1 Dlg1 Arih1 Spmip6 Ppp2ca Aff2 Herc2 Cnih1 Evi5 Sptssa Reps2 Rbm6 Nfia Adgrb3 Crct1 Arhgap30 Slc24a2 Rfx1
Mtcl3 Pank3 Dicer1 Ccdc32 Pex7 Sptbn4 Lrrc8d Adamtsl1 Fermt2 Tia1 Pan3 Birc6 Tyrp1 Zbtb4 Sertad1 Bmal1 Dach1 Dennd4b Il12b Shisa6 Tmem154 Npr2 Spmap2l Ntm Gnrhr
G3bp2 Pithd1 Wdr64 Ank3 Insig2 Stx16 Pla2g3 Ctnnbip1 Cdx4 Clpx Ralgps1 2010106E10Rik Far2 Yipf5 Hnrnpf Hnrnpa2b1 Patl1 Dnajb11 Brsk1 Hs3st3b1 BC017647 Kdm3b Fgfr1op2 Nova1 Rhobtb1
Ythdf2 Rock1 Sgcg Tfg Znrf3 Pafah1b1 Neurod6 Zc3h7a Ankrd13b Cep135 Rp1 Pax8 Cyrib Ddx4 BC052040 Dennd5a Duxbl Uty Mbtd1 Fmn1 Map3k6 Ip6k2 Carnmt1 Slc30a1 Fap
Epha6 Tshz1 Pggt1b Plxna2 Tle1 Gpr101 Map3k10 Vstm2b Gabra2 Yae1d1 Zbtb22 Tm6sf1 AF529169 Wwp1 Bcl11b Rfx7 Sp4 Amer1 Lrrc4c Dhx15 Sec24d Rarb Ubap1 Nutf2 Fam184b
Zc3h12d Ccdc126 Rpn2 Caln1 Trerf1 Tmed7 Elk4 Igfbp2 Marcks Zfp263 Irf1 Kat6a Hic2 Prrc2c Leap2 Serpina5 Psmd12 Ccne1 Ascl3 Pde3a Ubap2 Rybp Cyb5r1 Hsph1 Plppr1
Tanc2 Hpcal4 Snx16 Ubqlnl Pcdh11x Hspb8 Pacc1 Smco1 Pcdh20 Stk3 Nrp1 Erbb2 Nmb Dcn Eea1 Ube2n Hnrnpdl Traf3 Gna12 Tsc22d1 Csnk1g1 Ramp2 Ascc3 Pdrg1 St3gal4
Agap2 Foxp2 Arpc3 Stxbp4 Kmt2a Osbpl8 5430402E10Rik Morf4l1 Cystm1 Trp53inp2 Zfp957 Sorcs1 Clxn Mybpc1 4930523C07Rik Stc1 Lamc1 Intu Blvrb Fam133b Tbl1xr1 Ivns1abp Dlg2 Ak5 Lce1m
Rbbp7 Mmd Cntfr Elavl4 Pds5b Nrxn1 Gpr88 Bicc1 Lin28b Cpxcr1 Baiap2 Mrpl3 Cxxc4 Rtn4 Bcl11a Pcnp Tfap2a Gli1 Fat3 Tasp1 Ctnna2 Zcchc14 BC013529 Tnrc6b Npr3
Paqr9 Ilf3 Tcf12 Tnfsf18 Emd Mecp2 Arhgap6 Clock Arrdc3 Edn2 Brdt Nr3c2 Gls2 Pde4b Uvrag Dclk1 Fat2 Synj2 Prkca Ilrun Kcnj3 Chst1 Tcf20 Rell2 Itgb6
Rangrf Nufip2 B3glct Il22 Nkx2-1 Fgfr1 Zfhx4 Pld1 Parp16 Tmem44 Rxfp2 Gpr158 Cdv3 Lrrc59 Ino80e Aftph Pola2 Senp6 Nisch Csnk2a2 Zfp598 Cdk8 Angptl2 Plekhh3 Bptf
Vsnl1 Mctp2 Syne1 Klhl32 Neurod2 Phf21a Hoxa5 Cartpt Wdr72 Nkiras2 Nhsl1 Map3k13 Twf2 Nfatc2

Regulator: mmu-miR-592-5p
